Relations of Homo sapiens ST6GALNAC3 in curated interaction databases, through Pathway Commons

ST6GALNAC3 interacts with ADGRE4P (BioGRID) [PMID 33961781]; C1orf54 (BioGRID) [PMID 33961781]; C3orf52 (IntAct/BioGRID) [PMID 32296183]; CAMK1 (IntAct/BioGRID) [PMID 26186194, 28514442, 33961781]; CHRNA4 (BioGRID) [PMID 33961781]; CHRNB2 (BioGRID) [PMID 33961781]; CLEC12B (BioGRID) [PMID 33961781]; CLEC2D (IntAct/BioGRID) [PMID 28514442, 33961781]; CRLF2 (BioGRID) [PMID 33961781]; DSG4 (IntAct/BioGRID) [PMID 26186194, 28514442, 33961781]; DUSP14 (IntAct/BioGRID) [PMID 28514442, 33961781]; EDDM3B (BioGRID) [PMID 33961781]; GALNT10 (BioGRID) [PMID 33961781]; GGT7 (IntAct/BioGRID) [PMID 28514442, 33961781]; HFE (BioGRID) [PMID 33961781]; HLA-C (BioGRID) [PMID 33961781]; HLA-DRA (BioGRID) [PMID 33961781]; HPN (BioGRID) [PMID 33961781]; KLRG2 (IntAct/BioGRID) [PMID 28514442, 33961781]; LDLRAD1 (BioGRID) [PMID 33961781]; NCEH1 (IntAct/BioGRID) [PMID 28514442]; PKP3 (IntAct/BioGRID) [PMID 26186194, 28514442]; PON2 (IntAct/BioGRID) [PMID 26186194, 28514442, 33961781]; PTCH1 (IntAct/BioGRID) [PMID 26186194, 28514442]; SAAL1 (BioGRID) [PMID 26186194].
ST6GALNAC3 interacts with SCGB2A2 (BioGRID) [PMID 33961781]; SCN3B (IntAct/BioGRID) [PMID 28514442, 33961781]; SELENBP1 (BioGRID) [PMID 26186194]; TMED6 (IntAct/BioGRID) [PMID 28514442].